microRNA set: NAPRT
Species: Homo sapiens
Database: miEAA, miRTarBase mature

microRNAs (2):
hsa-miR-218-5p, hsa-miR-92a-3p
